Organism: Mus musculus
Source: miEAA, miRPathDB GO Biological process mature

microRNAs (6):
mmu-miR-1905, mmu-miR-1936, mmu-miR-34b-3p, mmu-miR-484, mmu-miR-490-3p, mmu-miR-501-5p

microRNA set: negative regulation of proteolysis
